Sengers syndrome
Rattus norvegicus, Rat Genome Database disease ontology annotations

A mitochondrial DNA depletion syndrome that is characterized by congenital cataracts, hypertrophic cardiomyopathy, skeletal myopathy, exercise intolerance, and lactic acidosis, but normal mental development, and has material basis in autosomal recessive inheritance of homozygous or compound heterozygous mutation in the acylglycerol kinase gene on chromosome 7q34.

Identifier: DOID:0080132
Synonyms: cataract and cardiomyopathy; mitochondrial DNA depletion syndrome 10; mitochondrial DNA depletion syndrome 10 (cardiomyopathic type); MTDPS10
Parent terms: is a cardiomyopathy; is a autosomal recessive disease; is a mitochondrial DNA depletion syndrome; is a cataract
Evidence codes: ISO sequence orthology

Genes annotated directly (3):
- Agk (acylglycerol kinase): ISO from OMIM; ISO from ClinVar PMID:16199547; ISO from CTD PMID:23266196
- Sod2 (superoxide dismutase 2): ISO from CTD PMID:23266196
- Tkfc (triokinase and FMN cyclase): ISO from ClinVar PMID:25741868
